Organism: Saccharomyces cerevisiae S288C
Source: Gene Ontology annotations
Aspect: biological process
Evidence codes: IMP mutant phenotype; IPI physical interaction

Genes annotated directly (4):
- BTN2 (Btn2p): involved in, IMP PMID:22718905; IPI with SRP1 PMID:22718905
- RTG2 (Rtg2p): involved in, IMP (has input RTG3) PMID:10848632
- CUR1 (Cur1p): involved in, IMP PMID:22718905; IPI with SRP1 PMID:22718905
- CDC28 (cyclin-dependent serine/threonine-protein kinase CDC28): involved in, IMP (has input FUS2) PMID:19188495

Further genes annotated to more specific terms (73):
- RNA1 (GTPase-activating protein RNA1)
- NUP157 (Nup157p)
- DIF1 (Dif1p)
- ICE2 (Ice2p)
- NUP82 (linker nucleoporin NUP82)
- POM34 (Pom34p)
- BCL1 (ribosomal protein chaperone BCL1)
- PSE1 (importin PSE1)
- NET1 (Net1p)
- ACL1 (ribosomal protein chaperone ACL1)
- KAP104 (Kap104p)
- NAP1 (histone chaperone NAP1)
- NPA3 (GTPase NPA3)
- SSA1 (Hsp70 family ATPase SSA1)
- RTP1 (Rtp1p)
- EAF1 (Eaf1p)
- NUP133 (Nup133p)
- TPK1 (cAMP-dependent protein kinase catalytic subunit TPK1)
- NOP58 (RNA-processing protein NOP58)
- PTP2 (tyrosine protein phosphatase PTP2)
- SXM1 (Sxm1p)
- NUP120 (Nup120p)
- MTR10 (mRNA transport regulator MTR10)
- NUP57 (FG-nucleoporin NUP57)
- NSP1 (FG-nucleoporin NSP1)
- SRP1 (karyopherin alpha)
- NTF2 (Ran GTPase-binding protein NTF2)
- GPN2 (GTPase GPN2)
- GZF3 (Gzf3p)
- ACC1 (acetyl-CoA carboxylase ACC1)
- GSP1 (Ran GTPase GSP1)
- WTM1 (transcriptional modulator)
- POM152 (Pom152p)
- GPN3 (putative signal sequence-binding GTPase GPN3)
- KAP114 (karyopherin KAP114)
- NUP2 (nucleoporin NUP2)
- NUP170 (Nup170p)
- NUP116 (FG-nucleoporin NUP116)
- NMD5 (Nmd5p)
- SEC13 (GTPase-activating protein SEC13)
- ASM4 (FG-nucleoporin ASM4)
- MOG1 (Ran GTPase-binding protein MOG1)
- NUP85 (Nup85p)
- KAP95 (karyopherin beta)
- MLP2 (Mlp2p)
- NUP100 (FG-nucleoporin NUP100)
- NUP42 (FG-nucleoporin NUP42)
- AHA1 (Aha1p)
- SYO1 (Syo1p)
- KAP120 (karyopherin KAP120)
- NUP60 (FG-nucleoporin NUP60)
- YRB1 (Ran GTPase-binding protein YRB1)
- NUP53 (FG-nucleoporin NUP53)
- KAP123 (karyopherin KAP123)
- CMD1 (calmodulin)
- NUP188 (Nup188p)
- IWR1 (Iwr1p)
- OPI10 (Opi10p)
- RTT105 (Rtt105p)
- GCN4 (amino acid starvation-responsive transcription factor GCN4)
- NUP1 (FG-nucleoporin NUP1)
- NUP159 (FG-nucleoporin NUP159)
- PBS2 (mitogen-activated protein kinase kinase PBS2)
- MLP1 (Mlp1p)
- KAP122 (Kap122p)
- NUP84 (Nup84p)
- NUP49 (FG-nucleoporin NUP49)
- FAR1 (cyclin-dependent protein serine/threonine kinase inhibiting protein FAR1)
- NIC96 (linker nucleoporin NIC96)
- GSP2 (Ran GTPase GSP2)
- SDS22 (type 1 protein phosphatase-activating protein SDS22)
- SRM1 (Ran guanyl-nucleotide exchange factor)
- NUP145 (nucleocytoplasmic transporter NUP145)

GO term: protein localization to nucleus
A process in which a protein transports or maintains the localization of another protein to the nucleus.
Identifier: GO:0034504
Synonyms: protein localisation to nucleus; protein localization in cell nucleus; protein localization in nucleus
Parent terms: is a protein localization to organelle
Child terms with annotated genes: protein import into nucleus (65); maintenance of protein location in nucleus (5); protein localization to nuclear envelope (9); protein localization to nucleolus (2); protein localization to nuclear periphery (2)
